Organism: Mus musculus
Source: miEAA, miRWalk Organs mature

microRNAs (3):
mmu-let-7c-5p, mmu-miR-106b-5p, mmu-miR-93-5p

microRNA set: Induced Pluripotent Stem Cells
